Organism: Homo sapiens
Source: Enrichr library TISSUES Curated 2025
Set type: genes or proteins expressed in a tissue or cell type
Resource: https://tissues.jensenlab.org/Search

Genes (10):
- SLC2A1 (solute carrier family 2 member 1)
- CD44 (CD44 molecule (IN blood group))
- GDF5 (growth differentiation factor 5)
- CILP (cartilage intermediate layer protein)
- HSPA5 (heat shock protein family A (Hsp70) member 5)
- SLC2A3 (solute carrier family 2 member 3)
- SYVN1 (synoviolin 1)
- SLC2A9 (solute carrier family 2 member 9)
- CHI3L2 (chitinase 3 like 2)
- MINDY4 (MINDY lysine 48 deubiquitinase 4)

Gene list: ARTICULAR CARTILAGE
